# positive regulation of glutamate metabolic process (GO:2000213)

Organism: Homo sapiens
Source: miEAA, GO Annotations indirect mature

microRNAs (2):
hsa-miR-192-3p, hsa-miR-92a-3p
